recycling endosome to Golgi transport
Sus scrofa, Gene Ontology annotations

The directed movement of substances from recycling endosomes to the Golgi.

Identifier: GO:0071955
Parent terms: is a retrograde transport, endosome to Golgi; is a Golgi vesicle transport
Aspect: biological process
Evidence codes: IBA biological aspect of ancestor; IEA electronic annotation

Genes annotated directly (1):
- GCC2 (GRIP and coiled-coil domain containing 2): involved in, IBA; IEA
